# Dll (Distal-less)

Organism: Drosophila melanogaster
Source: ChIP-Atlas target genes
Method: ChIP-seq peaks within 1 kb of the transcription start site, averaged over public experiments; at most 1,000 genes are listed

Genes ranked by mean peak score (1000):
CG12581, ORY, alpha-Man-IIb, JYalpha, Pp1-Y1, CG32017, PRL-1, EndoGI, Mitf, rdgBbeta, CG15390, Atxn7, HSPC300, CG3163, CG12986, CG13689, blp, CG5478, CG17698, pdgy, Atpalpha, His1:CG33864, His1:CG33849, His1:CG33846, His1:CG33843,
His1:CG33840, His1:CG33837, His1:CG33801, CG9030, LysX, Aplip1, BubR1, Nrg, mRpL13, CG10602, Yod1, CG15213, rho-7, CG8298, Osi8, His1:CG33813, His1:CG31617, lobo, CG33177, shg, cpa, CG18476, CG7785, CG7650, CG30392,
CG40191, Mcm7, nuf, hts, CalpA, His1:CG33831, His1:CG33828, His1:CG33825, His1:CG33822, His1:CG33819, His1:CG33816, His1:CG33810, CG1607, CG3107, Gp150, CG13306, tej, PpV, His1:CG33852, His1:CG33807, nan, Yeti, PhKgamma, Rbsn-5, PAPLA1,
Eaf6, tun, pll, TfIIA-L, CG8249, Uba1, jagn, COX4, CG14450, CG11367, zfh2, bun, Xbp1, mIF2, Gdap2, Atf-2, RpS17, MTF-1, her, Trpgamma, RpL18, Neos, vig2, TTLL5, CG31510,
CdGAPr, CG10466, CG5359, zormin, Adk3, CG14252, CG11608, Samuel, SMC1, Hsp68, raw, Zip99C, CG34133, Teh1, unc-5, mRpS5, CG6073, RpS4, Hsp70Ba, CG5273, puc, CG18549, Gint3, CG42306, wgn,
SA1, PMCA, Hcf, Gas41, prod, His1:CG33804, Sgt1, Nipped-A, CG9406, lace, COX7AL2, RabGGTa, CG10232, tkv, Nf1, IntS3, eyg, scrib, Ste12DOR, shi, CG10011, CG14762, Ubi-p63E, Sc2, Dpm3,
GILT1, vap, Reph, CG12698, CG11263, Sfp24F, CG15432, CG15431, GstS1, fand, CG6191, CG45088, Frl, CG13484, Sirt7, Cubn2, CG14130, SCCRO, CG7739, CG14314, mtd, Hsp110, CG10874, l(3)05822, Dlc90F,
Actn3, Utx, SteXh:CG42398, CG18528, Tl, Vps4, CG7772, Tgi, Fkbp12, CG10681, CG10638, AANATL4, Trx2, RpL21, MED21, E(var)3-9, CG11975, Cortactin, AnxB9, CG1632, CG10365, PAN3, CG32486, ced-6, SpdS,
Calr, toc, porin, SmydA-3, tefu, Hsc70-4, CG13398, Akap200, Hsp60A, l(2)k10201, Non1, galectin, UQCR-11, pAbp, CG8838, His3:CG33830, His3:CG33827, His3:CG33824, His3:CG33821, His3:CG33818, CycT, Hnf4, Dlg5, CG4970, CG42680,
CG13671, Arl5, fra, CG32104, CG14712, nxf4, CG9988, nkd, r-l, dmrt93B, Npl4, His4:CG33909, His4:CG33905, His4:CG33903, His4:CG33901, His4:CG33889, His4:CG33887, His4:CG33885, His4:CG33883, His4:CG31611, His3:CG33866, His3:CG33863, His3:CG33860, His3:CG33857, His3:CG33854,
His3:CG33851, His3:CG33848, His3:CG33845, His3:CG33842, His3:CG33839, His3:CG33836, His3:CG33833, His3:CG33815, His3:CG33812, His3:CG33809, His3:CG33806, His3:CG33803, His3:CG31613, IntS8, lok, barr, CG14074, wcy, CG4949, lap, Socs36E, RhoGAPp190, CG10055, TAF1B, Invadolysin,
Mapmodulin, pan, Zaf1, CG14711, CG11050, Dap160, pths, CG13101, mRpL41, His1:CG33834, CG8079, XRCC1, CG3309, goe, Sap-r, CG2059, CG17486, CG1677, wac, Spn, DIP2, tacc, atms, His1:CG33861, His1:CG33858,
His1:CG33855, CG33557, Dna2, Ars2, Ulp1, Abp1, InR, CG11444, eIF1, RpL28, ND-75, CG32816, homer, Liprin-alpha, CG6761, CG16711, a10, Fit2, Arl4, mRpL42, mRpL19, beag, PIG-N, MCU, Asator,
Ada, l(2)05714, Pep, CG14043, Src64B, Vha16-1, His4:CG33869, Ptip, Jra, rudhira, CG1578, trc, CG32221, CG42788, CG7707, Afg3l2, CG6420, CG14244, wake, Tim17b, Dpm1, CG10137, RpL5, CG17490, ghi,
CG3448, Sdc, Sara, Trp1, Myo10A, RpL23, CG13531, Pomp, mthl3, CG10764, Raf, Scm, Dh44, CG5056, lt, Dbp80, dbe, PNUTS, vers, fwe, CkIIalpha-i1, lqf, UQCR-Q, CG8435, SMC2,
Ercc1, Camta, CG15561, rig, maf-S, CG11110, Scsalpha1, Ufl1, CG1943, pcs, His2B:CG33904, His2B:CG33898, His2B:CG33896, His2B:CG33894, His2B:CG33892, His2B:CG33890, His2B:CG33868, snRNP-U1-70K, Syx1A, CG15822, dachs, CG17726, CG17681, Pka-C3, GXIVsPLA2,
Gnpnat, CG7483, CG11698, CG11694, SMC6, CG6204, ome, RpL10, RfC38, Dys, CG4751, nonA-l, mld, Scsalpha2, Pgant1, ash1, Taf6, mam, ave, Rpn6, RN-tre, png, MYPT-75D, Cnx99A, stl,
noi, Vha26, CycB, CG7208, Arp5, timeout, mkg-p, Myb, Ehbp1, CG46440, CG34308, Tpt, CG13667, muc, grnd, CG2765, CG10283, mRpL47, Kdm3, CG8176, Alg-2, Tsp42Ea, Myo31DF, CG6094, CG30159,
gus, CG17544, smash, CG17292, CG7692, CG13893, FAM21, CG34229, CG11180, Piezo, Acbp1, Set1, Actbeta, scny, ref(2)P, Ppat-Dpck, Fis1, mTTF, eIF4H1, SREBP, RpL34a, Gyc76C, CG42637, CG34015, Trmt61,
Meltrin, Cyp310a1, PRAS40, Golgin245, CG10428, chn, LSm7, BuGZ, CG30195, CG2852, sina, SAK, Fur2, Cdk12, CG12093, Atg2, Mtpalpha, loqs, dpr18, CG12395, bbg, bsd, CG7639, CG43121, CG14464,
dgrn, Sec20, eIF4G1, Rbf2, CG32856, Pde11, Esyt2, Cftr, CG33217, VhaM9.7-b, Dpck, COX8, kkv, ACOX1, CG11999, CG1172, CG1161, RpS7, RpS15, CG4927, Anp, Desat1, CG46427, CG4502, CG17207,
kuz, Sox102F, B4, Wbp2, CG10948, RfC4, His2A:CG33808, tyn, nbs, defl, koko, alpha-Man-Ib, Wdr37, Pdhb, rhea, CG9667, Arl8, HIP-R, CG3638, cyp33, Sik3, CG34194, Fhos, RpL22, Eph,
CG12061, Stim, Snx1, CG8924, vimar, Nsun5, CG9986, CG8861, CG42359, CG30156, CG17002, CG12863, Tango11, LBR, CheA29a, CG15525, CG11504, Mdh1, Cnot4, CG11178, CSN7, Clamp, CG11030, Oatp30B, His4:CG33899,
His4:CG33897, His4:CG33895, His4:CG33893, His4:CG33891, htk, Rab11, Oseg1, Exo70, Aps, dia, Rhau, D19A, CG7386, mid, Wdr62, Sfmbt, CG5439, CG43925, CG30428, spirit, CG17883, CG12065, rg, pre-mod(mdg4)-O, pre-mod(mdg4)-N,
pre-mod(mdg4)-AA, CG32767, CG15465, CG2247, CG1703, Fdx1, CG17493, Ugt316A1, Sfxn2, PlexB, Phb2, baf, Ilk, CG17249, Trmt112, Bro, ckn, RpL30, HUWE1, CG7457, CG13917, l(3)87Df, inc, fbl, Su(fu),
Hsp70Ab, Hsp70Aa, CG5498, CG46281, CG46280, CG31347, CG14795, Arp1, VhaAC45, Rlb1, Ras85D, Hil, CG9945, Gnptab, CG4036, prg, CG10139, Agpat2, blot, Iml1, HDAC1, lbe, SmydA-8, yata, CG42762,
ATPsyngamma, tmod, kug, CG9380, LanB2, His2A:CG33829, His2A:CG33826, His2A:CG33823, His2A:CG33820, His2A:CG33817, His2A:CG33814, His2A:CG31618, CG7546, CCY, Klp64D, Cyt-c1, ics, mRpL3, Graf, rl, Idh, Fkbp59, Polr2B, Exn, CG11360,
CG10470, 140up, sip3, betaGlu, ScsbetaA, Mps1, Gclm, CG7523, CG17625, Rab30, Prx2, Caper, ssp3, aPKC, Rpn10, QIL1, IntS6, Rtel1, CG8993, CG1317, Creld, Parp1, dUTPase, TSG101, CG2915,
Art8, Pdi, CAHbeta, loco, fax, bor, asun, Serinc, CG15025, CG14502, kuk, Keap1, CG7988, CG7183, Slc25A46a, Cep164, Lnk, Lk, CG34039, CG12206, Jupiter, CenG1A, CG14710, RpS2, PIG-P,
Gga, Galphao, CG6321, Tcs6, CG12895, Blos2, ed, Tsp96F, Syx5, SppL, CG5861, nub, l(3)psg2, Taf1, Abl, Sdr, mei-38, Rab27, CG4622, CG11413, ubl, koi, Pcf11, Cyp6a22, CG15237,
CG15160, eIF4B, Srp54, Etl1, Tim23, RpL6, Naa40, Kul, CG18731, uri, pzg, CG12974, vas, solo, TfIIS, fru, Ugt50B3, Orc2, ND-49, Ephrin, Kots, CG30440, CG31523, sac, gw,
Act42A, Src42A, CG9399, CG42855, modSP, aurA, CG3281, pkaap, crp, Cen, CG2617, CG30389, CG10417, gpp, Sur-8, Prosalpha1, Dmtn, CG9636, CG33722, Prosalpha1R, CG18749, CG12822, Atg10, Usp32, Rab8,
epsilonCOP, KFase, RalGPS, ND-ASHI, Fum1, Cep97, nolo, chas, ox, Rpt2, Dgkepsilon, DCTN6-p27, CG8289, CG5800, CG34033, CG32452, CG1648, CG13599, AsnRS, ArfGAP3, capt, Tango14, Spn28Db, CG15098, CG15083,
shn, ND-B14.5A, CG13692, CG11885, Pglym78, CG11882, Sumo, nej, Rsbp15, CG4860, CG3407, Uxt, Ptpmeg2, PolD3, ND-51, Fign, CG8837, CG13994, spg, Not1, Nt5c, Apc, Tg, Glyat, norpA,
mRpL33, CG18853, dpr2, CG30467, Cap-G, CG13326, pont, elg1, Trs20, Sirt6, Rab6, Phae1, Agpat1, Nuak, Pp2A-29B, CSN8, yellow-f2, CG7488, CG3744, CG31381, CG11089, mRpL11, HtrA2, salm, msn,
bigmax, RpL8, MED7, Hmu, Fas1, Cap-H2, Ccdc114, Prosalpha5, Gp210, CG7791, pasi1, jar, Spx, Secp43, Rbcn-3A, Nup358, ND-B8, CG5757, CG5098, CG43102, jvl, RpS21, CG3104, tna, CG15011,
CG1309, CG12054, ATPsynC, fl(2)d, CG33465, CG13339, Duba, CG42832, Nek2, Fpps, CG7745, Magi, Dgat2, CG5262, CG42697, Svil, CG8617, pasi2, inv, Aduk, unc-4, Sos, Haspin, CG16888, trio,
CG9205, Tlk, Rala, CG43844, CG10555, caz, GlcT, Orp8, CG32576, CG2921, CG17364, CtsK1, Fib, Crtc, CG3085, mRpL39, Prosbeta2, CG7156, CG6654, CG4210, 14-3-3epsilon, nesd, dup, Taf13, SRPK,
AspRS-m, Icmt, mRpL20, fzr, Lk6, mtTFB1, Roc2, Ccdc56, CG11658, Buffy, RpL19, CG3776, p120ctn, mRpS23, hng1, cmet, cana, Ing5, CG7099, Isha, eIF3g1, Veneno, CG7963, CG31798, Ubc6,
mtSSB, Map205, CG42342, U2af50, PIG-Q, Lamtor2, CG46302, CG40439, CG30120, Unc-115a, pim, drongo, Cdc27, Cand1, CG6966, CG3520, Prx4, CG7367, CG12316, mRpL55, cdi, Mical, CG4991, CG43191, CG3909
